# PMC5667857-pone.0187581.s003.xls-up Tumor Vs skin-Unnamed 14

Organism: Homo sapiens
Source: Enrichr library Rummagene signatures
Set type: gene sets mined from supplementary tables of open-access papers
Resource: https://rummagene.com/

Labelled up (168):
ITGA1, TTC28, POLR2A, HERC1, HMGCS1, EPAS1, EEF2, NOX4, RASGRF2, H4C13, CAPZB, DPYSL2, H4C11, PICALM, AFF3, FLNA, CAPNS1, ASAP1, ETS1, VPS26C, H4C14, GUCY1A2, FAM120A, SEC14L1, PUM1,
MARK3, TBC1D1, EPB41L2, IQSEC1, SNX6, H4C4, MYH9, RAPGEF2, ZNF532, RFC1, CARD6, SLC38A11, SPECC1, FAM53B, USP22, DPY19L2P1, PRKG1, VAC14, PDE8A, SIK3, DPY19L2P2, SSH2, RBMS2, UACA, MVB12B,
PDE5A, CDC42BPB, TAF15, AFF2, H4C16, H4C2, PEAK1, FADS2, JARID2, CBR4, POGZ, STARD13, ZEB1, RABGAP1, NID1, NSD2, GPR107, APBB2, PTPN12, ADAMTS6, CACUL1, UBA2, AKT3, INPP4B, ATP13A1,
H4C9, EIF3I, HACE1, GATAD2B, HECW2, DLC1, PDE4B, CCDC66, GNB1, PTK2, H4C12, SOX13, MAP2K4, UTRN, H4C8, PTPRG, HMBOX1, ARID1B, SOD2, SP140, NUP54, PDIA4, H4C15, NOTCH3, ARHGAP26,
HNRNPM, H1-2, KIF13A, RHOA, ASAP2, SUV39H2, ZNF652, ARHGEF12, PIK3C3, WARS1, EMSY, EPSTI1, LAMP1, SLF2, SLC12A7, KITLG, NEK3, SRBD1, KCTD8, ANXA6, TAX1BP1, GDAP2, ARHGAP29, ASH1L, KHDRBS3,
TGFB1, CDK17, RTF1, PUM2, AP2A2, RAD23B, DPY19L2, KPNB1, H4C3, SUSD1, SP100, MTPN, H4C5, MED1, CSPP1, LRP6, THSD1, HERPUD2, CDYL2, EBF3, HDAC5, H1-3, TPM4, PIP4K2A, MTUS1,
SFMBT2, SP140L, H4C6, PDIA3, H4C1, CRIM1, ADGRD1, PPARG, SNRK, VASH1, KLHL5, STARD9, ACTR2, DZIP3, USP13, SIPA1L2, EBF1, DMAC2

Study: PMC5667857
